Organism: Homo sapiens
Source: Harmonizome dataset GO Biological Process Annotations 2025
Set type: biological process
Association: gene-biological process associations from curated gene annotations
Measurement: association by literature curation

Genes (112):
MAP4K4 PRPF38B LIMS1 S100A10 RTN4R USP6NL PRTN3 DOCK9 ADCYAP1 F2R RAB3GAP1 TBC1D7 PDZD2 ECT2 TSC1 RGS6 CCL24 CXCL13 RACK1 SEMA4D CCL11 TIAM1 RAP1A NTRK1 ITGA6
ODAM SGSM3 SRGAP2 SNX9 EPHA2 MTSS2 RHOG RALGAPA1 RAB11FIP2 ARHGAP11B SYDE2 RAPGEF2 RGS1 USP17L2 TAX1BP3 SH3BP1 CCL26 ALS2 ARHGEF16 RASGRP2 RASGRP1 EPHA1 CCDC125 MMUT NDEL1
RALGAPB RGPD1 DOCK8 PKP4 SGSM2 DOCK10 GPR65 BCR RGS16 FOXJ1 TGM2 NF1 EVI5 CORO1C ARHGEF10 TBC1D20 TBC1D30 RGS10 SLC25A23 ITGB1 SLC27A4 ARAP1 RALGAPA2 RANGAP1 RIC1
GNB5 ASAP3 DVL3 SYDE1 SNX13 HRAS EVI5L RAPGEF6 SIPA1L1 ARHGAP11A RASGRF1 RGS7 PIP5K1A ARHGEF7 ARHGAP42 RSU1 REPS1 SCRIB ABR EZH2 F2RL1 CCL19 RAP1GAP BCAR3 MAPRE2
DOCK11 ZC3H15 LARS1 RAPGEF1 RGS8 AGRN SNX18 CAV2 RAPGEF3 PLXNB1 TBC1D2 THY1

Gene list: positive regulation of GTPase activity
Any process that activates or increases the activity of a GTPase. (Gene Ontology, GO_0043547)
Link: http://amigo.geneontology.org/amigo/term/GO:0043547
